glycerophospholipid biosynthetic process
Homo sapiens, Harmonizome dataset GO Biological Process Annotations 2023

The chemical reactions and pathways resulting in the formation of glycerophospholipids, any derivative of glycerophosphate that contains at least one O-acyl, O-alkyl, or O-alkenyl group attached to the glycerol residue. (Gene Ontology, GO_0046474)

Link: http://amigo.geneontology.org/amigo/term/GO_0046474
Set type: biological process
Association: gene-biological process associations from curated gene annotations
Measurement: association by literature curation

Genes (109):
ABHD3 ABHD4 ABHD5 ACP6 AGPAT1 AGPAT2 AGPAT3 AGPAT4 AGPAT5 ALOX15 APOA1 APOA2 BMX CDIPT CDS1 CDS2 CEPT1 CHAT CHKA CHKB CHPT1 CLN3 DGKA DGKB DGKD
DGKE DGKG DGKH DGKQ DGKZ ETNK1 ETNK2 FAR1 FGF2 FIG4 GNPAT GPAM GPAT2 GPAT3 GPAT4 HDHD5 IMPA1 INPP4A INPP4B INPP5D INPP5J INPP5K INPPL1 LCAT LCLAT1
LIPC LIPI LPCAT1 LPCAT2 LPCAT3 MBOAT2 MBOAT7 MFSD2A MTM1 MTMR1 MTMR14 MTMR2 MTMR3 MTMR4 MTMR6 MTMR7 MUC1 OCRL PCYT1A PCYT1B PCYT2 PGS1 PI4K2A PI4K2B PI4KA
PI4KB PIK3C2A PIKFYVE PIP5K1A PIP5K1B PIP5K1C PITPNM1 PITPNM2 PITPNM3 PLA2G4A PLA2G4C PLCG2 PLD1 PLD2 PLSCR1 PMPCA PNPLA3 PTDSS1 PTDSS2 PTEN SACM1L SELENOI SFI1 SLC27A1 SLC44A1
SLC44A2 SLC44A3 SLC44A4 SLC44A5 SYNJ1 SYNJ2 TAMM41 TPTE2 VAC14
